# NS 1619 CTD 00003078

Organism: Homo sapiens
Source: Enrichr library DSigDB
Set type: genes related to a drug: targets, kinase assay hits, perturbation signatures and literature links
Resource: http://tanlab.ucdenver.edu/DSigDB/DSigDBv1.0/

Genes (14):
KCNMB1 PAFAH2 NFE2L2 ADAM10 KCNMA1 BCL2 HCRTR1 CYP2C19 CYP2C9 CYP1A2 HSP90AA1 KEAP1 OPRM1 MC4R
